Organism: Homo sapiens
Source: Harmonizome dataset GeneRIF Biological Term Annotations
Set type: biological term
Association: gene-biological term associations from literature-supported statements describing functions of genes
Measurement: association by literature curation

Genes (48):
ACE, ADAMTS13, ADIPOQ, ALPI, AQP2, AVPR2, BCAR1, BCL2, BMP1, CAPN3, CD1E, COL1A1, COL7A1, CTSC, CTSV, DEFA1, DEFB106A, EDN1, F2, F8, F9, FBN1, FURIN, GDF15, GGCX,
HSPA5, HSPA8, IFI30, IGF1, IL2, KDR, KLK8, LOX, MEP1B, MMP2, MMP9, MSTN, NPPB, PCSK4, PCSK5, PCSK7, PPIB, PTK2, SORCS1, SORCS3, TPO, VEGFD, VWF

Gene list: propeptide
